# positive regulation of cap-independent translational initiation

Organism: Sus scrofa
Source: Gene Ontology annotations
Aspect: biological process
Evidence codes: IEA electronic annotation

Any process that activates or increases the frequency, rate or extent of cap-independent translational initiation.

Genes annotated directly (3):
- METTL3 (methyltransferase 3, N6-adenosine-methyltransferase complex catalytic subunit): involved in, IEA
- NCK1 (NCK adaptor protein 1): involved in, IEA
- YTHDF2 (YTH N6-methyladenosine RNA binding protein F2): involved in, IEA

Identifier: GO:1903679
Synonyms: up regulation of cap-independent translational initiation; up-regulation of cap-independent translational initiation; upregulation of cap-independent translational initiation
Parent terms: is a regulation of cap-independent translational initiation; is a positive regulation of cytoplasmic translational initiation
Regulates: positively regulates cap-independent translational initiation
